# Refsum disease

Organism: Mus musculus
Source: Rat Genome Database disease ontology annotations
Evidence codes: IAGP association of genotype and phenotype; IMP mutant phenotype; ISO sequence orthology

A lipid metabolic disorder that is characterized by a tetrad of clinical abnormalities: retinitis pigmentosa, peripheral neuropathy, cerebellar ataxia, and accumulation of an unusual branched-chain fatty acid, phytanic acid, in blood and tissues.

Genes annotated directly (2):
- Pex7 (peroxisomal biogenesis factor 7): ISO from ClinVar PMID:10083738; ISO from CTD PMID:12522768
- Phyh (phytanoyl-CoA hydroxylase): IAGP from MouseDO; IMP PMID:19004801; ISO from OMIM; 3 more

Further genes annotated to more specific terms (10):
Ndrg1, Pex13, Pex1, Pex26, Pex2, Pex16, Gatad1, Pex12, Pex6, Pex10

Identifier: DOID:10582
Synonyms: Adult Refsum Disease; Classic Refsum Disease; Hemeralopia Heredoataxia Polyneuritiformis; Hereditary Motor And Sensory Neuropathy Iv; Hereditary Motor and Sensory Neuropathy Type IV; Heredopathia Atactica Polyneuritiformis
Parent terms: is a motor peripheral neuropathy; is a lipid metabolism disorder; is a Metabolic Brain Diseases, Inborn; is a peroxisomal disease
Child terms with annotated genes: infantile Refsum disease (10); peroxisome biogenesis disorder 9B (1); Charcot-Marie-Tooth disease type 4D (1); Adult Refsum Disease, 1 (1)
